SLC22A3
Homo sapiens, miEAA, NPInter mature

microRNAs (9):
- hsa-miR-1252-5p
- hsa-miR-181a-2-3p
- hsa-miR-19a-3p
- hsa-miR-19b-1-5p
- hsa-miR-580-3p
- hsa-miR-595
- hsa-miR-648
- hsa-miR-670-3p
- hsa-miR-892b
